Increased circulating dehydroepiandrosterone-sulfate concentration
Homo sapiens, Human Phenotype Ontology gene annotations

Concentration of dehydroepiandrosterone-sulfate in the blood circulation above the upper limit of normal.

Identifier: HP:0034589
Parent terms: is a Abnormal circulating dehydroepiandrosterone concentration

Genes with this phenotype in their diseases (2):
- HSD3B2 (hydroxy-delta-5-steroid dehydrogenase, 3 beta- and steroid delta-isomerase 2): congenital adrenal hyperplasia due to 3-beta-hydroxysteroid dehydrogenase deficiency (OMIM:201810, 3/3)
- WNT4 (Wnt family member 4): mullerian aplasia and hyperandrogenism (OMIM:158330, 1/1)
